ODC1 (Saccharomyces cerevisiae): relations recorded in curated interaction databases

ODC1 interacts with CCR4 (BioGRID) [PMID 29158339]; COX4 (BioGRID) [PMID 23864706]; MIC10 (BioGRID) [PMID 22114354].